CRLF-CLCF1 complex
Sus scrofa, Gene Ontology annotations

A heterodimeric protein complex that is composed of cardiotrophin-like cytokine factor 1 (product of the CLCF1 gene) and cytokine receptor-like factor 1 (product of the CRLF gene) and is secreted into the extracellular space. The CRLF-CLCF1 complex is a ligand for the ciliary neurotrophic factor (CNTF) receptor complex.

Identifier: GO:0097058
Parent terms: is a extracellular protein-containing complex
Aspect: cellular component
Evidence codes: IBA biological aspect of ancestor; IEA electronic annotation

Genes annotated directly (2):
- CLCF1 (cardiotrophin like cytokine factor 1): part of, IBA; IEA
- CRLF1 (cytokine receptor like factor 1): part of, IBA; IEA
